Tfe3 (transcription factor E3)
Mus musculus, TFLink, small- and large-scale evidence

Targets (2334):
Impdh2, Ptpa, Laptm4a, Pnpo, Pdcl2, Kpna3, Nfix, Myo1h, Col3a1, Lztfl1, Armc6, Capzb, Rbbp6, Ly96, Cdca2, Thrap3, Ttc21a, Fancf, Lsg1, Bmp2k, Sergef, Lin52, Atp6v1c1, Thrsp, Ctns,
Map3k7cl, Sycp3, Mapk1, Vma12, Fgd4, Dip2b, Lig1, Phf20, Pde1a, Sec11c, Hsbp1, Uqcc3, Rarg, Lats2, Or9q1, Krt31, Sun2, Zfp444, Pla2g2e, Dpm2, Ap4m1, Myo1d, Alg12, Prxl2a, Epo,
Pip4p1, 9230106D20Rik, Fam76a, Psenen, Ugt3a1, Dlg2, Acox1, Cpm, Stc2, Dym, Pcna, Eno2, Dnaaf1, Spaca7, Zfp408, Zmynd8, Iqch, Fbxl18, Mtg2, Slc49a4, Ccdc40, Chic1, Vps41, Dsn1, Ier5,
Pdlim4, Eif4g1, Ido2, Wdr7, Sgpl1, Wdr81, Rab5b, Ipo13, Msh4, Bckdha, Fcho2, Fuca2, Zfp335, Tlr4, Fcgr3, Tmprss7, Slc66a1, Tmed10, Gm7008, Tmem143, Rnf115, Pih1d1, Urod, Dhdds, Idh1,
Traj33, Coro1c, Tmppe, Gstt2, Slc61a1, Tsc22d1, Sugt1, Rsph4a, Ckap5, Cnnm2, Rbm25, Aldh6a1, Stmn1, Aloxe3, Bhlhe40, Ccar1, Mogat1, Sgta, Armcx3, Fbxo27, Eif1ad, Ip6k1, Zfp219, Rpp38, Slc30a7,
Rap1gap, Casp9, Rab7, Ces2b, Pskh1, Mtf2, Med13, Cntn1, Fbxo9, Zfp961, Gnai2, Zfp655, Ahcyl2, Utp18, Tjp3, Lingo2, Zfp747l1, Dffb, Adamts6, Cfap58, Adam8, Phc3, Lactb2, Medag, Dhx34,
Gpsm1, Gpr3, Ttc1, Fancc, Sdad1, Cys1, Otud7b, Nr2e3, Rragd, Sephs2, Arhgap45, Septin2, Mthfr, Hsf2, Eif5a2, Rab40c, Gstp3, Synrg, Cox4i1, Dlx2, Kidins220, Rlim, Coro2b, Zbtb35, Arhgap29,
Gcn1, Trpm1, Irak1bp1, Smg1, Pex12, Tmc5, Espl1, Camk2g, Camta2, Cdk4, Rab3gap2, Nemp1, Myo5a, Agk, Sdf4, Hoxa7, Stk10, Prss38, Xylb, Crtc2, Senp8, Tsr3, Wtip, Polr1b, Dusp7,
Pcyox1l, Ccdc43, Top3a, Naa50, Hoxc12, Polr1g, Patl1, Armc3, Diablo, Tmem151a, Fgfr2, Dbf4, H2ac18, Pex10, Ptcd3, Lrp2bp, Gtf3c6, Dnajb11, Vps18, Plcxd1, Stox2, Osbpl1a, Gm5084, Gpatch3, Nptn,
Tmco4, Rsrp1, Stxbp5, Ikbke, Prr23a1, Rps6ka2, Cnppd1, Misfa, Idh2, Ubl4a, Gusb, Cacna1a, Blnk, BC024978, Trappc2l, Irak2, Aip, Mtch1, Hoxa3, Slc9a4, Krr1, Zfp367, Cd300ld3, Washc2, Ndufs7,
Trmt1, Havcr2, Mrpl23, Cracd, Fabp3, Abhd16a, Ktn1, Lamtor3, Otud1, Slc33a2, Pld3, Pfkfb2, Ptbp3, Snn, Rmnd1, Kmt2d, Tent4a, Mtmr3, Hat1, Ido1, Coro1b, Pop1, B3galt6, Mlh3, Git2,
Wipf1, Dnpep, Dctn4, Epb41l4b, Slc35e3, Gmfb, Nfe2l1, Lsm10, Aknad1, Elf1, Lrrc18, Cbx5, Ap1g1, Svopl, Rpl34, Rpia, Srp68, Srd5a3, Hsdl1, Rmnd5b, Rpl18, Zfp819, Calr3, Slc25a46, Mlph,
Akt1s1, Arl2, Slc4a5, Nek2, Zmym6, Inpp4b, Pccb, Vdac1, Xpot, B3gnt9, Lnpk, Scrn1, Rpl23a, Mtm1, Man2b2, Uvrag, Lrrc8a, Arhgap15, Ccdc126, Dzip1, Ccz1, Epg5, Taf6l, Klc4, Qtrt1,
Nucleolin, Il6ra, Ifi207, Arl8a, Trappc3, Fam221a, Hepacam2, Rps11, Lamp1, Zbed6, Naa12, Utp15, Tspan5, Abcb6, Mettl25, Fbxl2, Ndel1, St3gal4, Tifa, Pak1ip1, Trmt9b, Mpp4, Abcc5, Nav1, Cpne4,
Casp4, Slc36a4, Cd63, Snd1, Pcbp3, Ppp1r3b, Btbd8, Hook2, Selenof, Foxd1, Actn4, Trappc6a, Slc43a1, Cuta, Prr5l, Tpp1, Armcx4, Wdr77, Dpp7, Dbp, Rrp15, Emsy, Hoxa1, 1810062G17Rik, Tbc1d15,
Jtb, Tom1, Neurl2, Serpinb8, Tex10, Ncbp2, Gns, Apoe, Gfpt2, Hbp1, Zfp704, C8b, Kdm5c, Ro60, Mgrn1, Hoxc13, Ap2b1, Armcx2, Tbc1d24, Psme3ip1, Kcns1, Eaf2, Sec62, Osbpl8, Ammecr1l,
Calm2, Mdh1b, Dbi, Phf20l1, Metap1d, Dlg1, Igsf9b, Ptbp1, Patz1, Nab2, Gpc2, Psmb3, Zfp64, Spns1, Dnph1, Mpv17, Hoxc4, Brd2, Spin1, Inava, Tada1, Urgcp, Plxnb3, Med28, Depdc7,
Proser1, Klhdc4, Ube4b, Tmc8, Fbxl5, Kctd5, Clcn5, Fgfbp3, Dusp3, Tasp1, Angpt2, Chit1, Tbp, Laptm4b, Tceal5, Thbs4, Pycr2, Cfap20, Cyp4v3, Mrps18c, Rrn3, Lrmda, Slc11a1, Spred1, Ube2i,
Rnasek, Nat10, Rplp1, H2az1, Gucy2g, Tmem33, Zfp827, Aatf, Serf2, Nsd3, Atxn3, Anln, Prpf3, Tnpo2, Ccdc167, Tbk1, Kif19a, Rhno1, Ranbp2, Dhtkd1, Rusf1, Picalm, Tmem217b, Suds3, Taf12,
Ppp4r1, Susd6, Gna13, G6pc3, Washc4, Med17, Mcee, Pheta2, Tbcel, Nhlrc2, Il1rn, Rxrb, Larp1, Bcas1, Ap3b2, Gar1, Tmeff2, Piwil4, Slc38a10, Pdcd2l, Epn1, Polr3a, Cfap97d2, Hnrnph3, Glrx2,
Rai14, 6430548M08Rik, Atp6v0d2, Aff4, Atp6v1d, Slc29a1, H4c1, Chchd3, Rabl3, Atp6v1a, Prpf38b, Hsd17b7, Ak8, Hmgxb3, Ebna1bp2, Clec10a, Fads1, Ugdh, B9d1, Hs1bp3, Hexb, Ppm1h, Repin1, Actg1, Dffa,
Nrros, Chm, Zfp62, Traj35, Rxylt1, Xtbd1, Stk11ip, Garin1a, Cmtr2, Hoxa9, Lmtk2, Fbrsl1, Tmem144, Mob1b, Sub1, Ppm1l, S100pbp, Srfbp1, Naga, Snx2, Pdxk, Herpud2, Txlng, Or1e1f, Atxn7l1,
Ahrr, Slc26a11, Sgsh, Intu, Col24a1, Sigmar1, Asns, Alg1, Mphosph10, Fggy, Pcm1, Furin, Cdk20, Mospd2, Cfap52, Dtx3l, Aacs, Aldh3a2, Afdn, Gtf2ird1, Zfr2, Pitpnb, Dgkb, Gem, Fmr1,
Rbm28, Mcts2, Minar1, Zmynd15, Gipc2, Or8h8, Tmem126a, Ltbp1, Ppp2r3d, Clcn7, Dclk1, Rrp9, Zfp292, Pdp1, Tmem19, Rc3h2, Kif5c, Ncan, Tcam1, Ankhd1, Srms, Tmed2, Patj, Pltp, Ptpn23,
Tyrobp, Ilk, Hnrnpdl, Abcg4, Cd180, Selenoh, Atg3, Mapk12, Bloc1s1, Uqcrq, Cfdp1, Trpm7, Trpm8, Avpi1, Mbtd1, Cln8, Gsta3, Fam178b, Psmd13, Uty, Ralb, Mt1, Bap1, Hnrnpab, Aida,
Ube2e3, Atp6ap2, Rad51b, Sall4, Cystm1, Adck5, Prdx5, Sik3, Dixdc1, Anapc11, Ctsl, Polr3c, Lrrfip2, Lonrf2, Drc1, Spcs2, Mbd6, Sfmbt1, Lhfpl2, Hcfc1r1, Sh3gl3, Armcx6, Rec114, Ppp1r10, Noct,
Selenok, Naf1, Pbrm1, Ascc3, Slc5a6, Rsad1, Gtf2h1, Mapk6, Gpd1l, Eme1, Mrpl41, Acd, Icam2, Ttll11, Zfp994, Aga, Slmap, Fubp3, Nt5dc3, Timm44, Rbm19, Zfp942, Mcm10, Map10, Supv3l1,
Dcaf13, Ube2b, Lyl1, Cnksr3, Trmt6, Gipc1, Robo2, Akr1a1, Alg9, Mars2, Surf2, Rapgef2, Meis2, Actn1, Gata3un, Rnf44, Wrap53, Cnbd2, Trim37, Cxcl16, Ralbp1, Bbs7, Nup50, Sack1g, Dclre1a,
Atg13, Cpsf1, Wbp2, Tnfaip3, Kif2c, Nat8f1, Lrrc27, Dip2a, Max, Hoxd10, Septin11, Prmt3, Poldip2, Magt1, Zfas1, Pip5k1c, Fbxo33, Capn10, Calm3, Tcf12, Fbxl3, E2f6, Slc38a7, Aars1, Prkg2,
Slc35f6, Wdfy3, Slc25a13, Ints6, Zfyve26, Rab5a, Satb2, Rapgef6, Mtdh, Degs1, Ap2m1, Calr, Cmklr1, Tmc6, Eif4e, Hip1, Atp6v0b, Commd8, Plekha6, Eif3k, Stam, Hacl2, Stab2, Rab11fip1, Tsku,
Ankrd16, Ift88, Stub1, Ctsb, Plcxd2, Pigp, Tmem167, Aurka, Zfand2a, Blvra, Usp28, Nop2, Gcc2, Mrrf, Rab22a, Acot13, Smim26, Pusl1, Vapb, Acp5, Pced1a, Supt16, Coq10b, Ddc, Dnase2a,
Zfp758, Cndp2, Mrpl48, Ctss, Kat14, Tex264, Cep120, Txndc9, Spry1, Parl, Rab36, Nars2, Vnn1, Rbx1, Fmnl1, Hmga1, Slc9b2, Derl1, Map3k1, Eef1g, P4hb, Igfals, Pnpla7, Slc12a6, Wdr89,
Hdgf, Irs4, Tceal6, Ung, Art5, Bdnf, Hacd3, Isoc2b, Ccnh, Hoga1, Pgm1, Aldh1l2, Hs2st1, Gyg1, Ankrd24, Nup88, Tead2, Slc39a6, Lrriq4, Rcc2, Tjp2, Nub1, Thumpd3, Myo9a, Hnrnph2,
Cnpy2, Akap10, Muc4, Hps3, Ubxn1, Ank2, Amdhd2, Depdc1a, Ciart, Serac1, Cfi, Stt3b, Septin9, Fbxo25, Ubb, Chid1, Armc9, Glyr1, Gnl3l, Hnrnpd, Nhlrc3, Akap12, Tapbp, Arid4b, Rnasel,
Slc39a13, Pcx, Nit1, Farsb, Zbtb24, Gm20532, Pip5k1a, Acsf2, Zglp1, Tsga13, Cenpp, Mtarc2, Morc2a, Foxo3, Oacyl, Foxm1, Renbp, Lrp1b, Relb, Cenpc1, Pde4dip, Gm43720, Bscl2, Asb17, Trmu,
Hyal1, Xpnpep3, Napa, Coro1a, Stx6, Canx, Ppp1r14d, Osbpl7, Pmm2, Srgap2, Map1lc3b, Lcorl, Snx16, Chst8, Arap1, Arpc5, Nfx1, Bdh1, Zfp382, Hmgb1, Slc30a3, Stat6, Prxl2b, Dynlt2b, Ifrd1,
Tnni2, Shisa2, Hif1a, Washc1, Krtap4-2, Zc3h4, Yap1, Ndufaf3, Ptdss2, Ivns1abp, Cp, Chpf2, Klhl24, Fastkd3, Nup188, Ccdc9, Kat5, Shfl, Homer1, Gabbr1, Emp1, Gnl3, Stx4a, Bpifb5, Hoxb7,
Ppp1r13l, Rptor, Gata5, Cyhr1, Dnajc13, Dlgap1, Pik3r2, Atf6b, Fras1, Cpt1b, Arhgdia, Foxj3, Twnk, Uck2, Akirin1, Mttp, Ten1, Dyrk1b, Ubtd1, Ypel5, Rbbp4, Mllt11, Cep95, Hycc2, Skap2,
Chek2, Rheb, 2310022A10Rik, Gcat, Tubb5, Copz1, Egfl7, Coq4, Ticam2, Gpx4, Camk2d, Cd33, Dgat1, Fdx2, Lipn, Mydgf, Cfap45, Hspbap1, Mettl27, Ogdhl, Rpusd2, Mief2, Manbal, Mavs, Cdk7,
Ace, Chaf1a, Rab21, Fbln1, Dhx29, Fa2h, Keap1, Atf1, Mcm7, Sec16a, Tsr2, Mbd5, Fcho1, Fbxo5, Neil2, Plekhg5, Slc35b1, Gaa, Wdsub1, Mus81, Glipr1, Nup214, 2010109A12Rik, Mrps2, Ppm1a,
Ostm1, Map4k1, Large1, Fnbp4, P2rx4, Ap5z1, Kdm6a, Vdac2, Hoxa5, Smim29, Mtx1, Hmox1, Taf15, Hdac4, Socs3, Uspl1, Arf2, Cep162, Sohlh1, 1700102P08Rik, Ewsr1, Tpm3, Mrps18b, Frg2f1, Pias4,
Pttg1, Rnf10, Nf2, Kcnk3, Dusp18, Lin28a, Rab3a, Mfsd11, Smndc1, Tuba4a, Spaca9, Mfsd1, Bax, Snrpa, Esrp2, Asxl2, Net1, Hagh, Plxnc1, Pank3, Rubcn, Spag9, Npl, Ttc3, Chmp3,
Kdsr, Hnrnpa1, Bcl2a1d, Gnptg, Nr5a2, Cd2, Lrrc40, Ppp2r2d, Socs5, Mcoln1, D430019H16Rik, Clcn6, Vps26c, Usp27x, Shpk, P2ry10b, Seh1l, Sec24a, Tesmin, Cers3, Polr2g, Per1, Cyp2j6, Actn2, Ilf3,
Slc12a9, Sgip1, Acy1, Tor1aip2, Mien1, Ccnyl1, Zfp944, Calhm6, Jmjd1c, Ddx18, Commd6, Adam19, Prodh2, Sephs1, Syngr4, Pag1, Rsl24d1, Pdhb, Bcas2, Cul5, Rara, Fosl2, Agmo, Exph5, Snx10,
Ank3, Hspa9, Extl2, Scarb2, Gnb2, B230217C12Rik, Or1e1, Bub1b, Trp53, Lonrf1, Arhgap27, Galt, Cdk5rap3, Zbtb8os, Arnt, Mcrip1, Zfp871, Clpp, Nuak2, Nxf2, Mapre1, Vti1b, Atp6v0c, Set, Tom1l2,
Vps35, Kcnab1, Stk4, Rbm15, Gtf2a1, Ccn6, Zfp512, Thtpa, St6galnac3, Tmem39a, Eif4g3, Rchy1, Osbpl6, Vps35l, Orai2, Litaf, B230104I21Rik, Gdpgp1, Meig1, Gas2, Cyba, Slc16a1, Pkn1, Ttk, Hsp90aa1,
Pus1, Scand1, Srrm1, Rigi, Mapkapk3, Hnrnpf, Eif3b, Ythdf1, Nampt, Fbh1, Csde1, Coprs, Slf2, Zfp459, Gk, Zmynd12, Yif1b, Gabpb2, Tnip3, Map6, Apoo, Gorasp1, Smcr8, Cfap299, Pgap4,
Glmp, Pcgf2, Sorbs1, Ppt1, Myo1b, Diaph3, Odad1, Hnrnpa3, Ier3ip1, Pitrm1, Ddhd2, Oxsm, Mrpl36, Prrg4, Glp2r, Cacul1, 9930022D16Rik, Pcmtd1, Lonrf3, Paics, Lrrc9, Shb, Chkb, Vps33a, Vgf,
Golgb1, Foxred2, Dpagt1, Atg14, Gba1, C730034F03Rik, Adar, Pgrmc2, Spry4, Polr1a, Abhd11, Prkcsh, Zcwpw1, Washc5, Pogz, Pou6f1, Asah1, Ebi3, Dcph1, Pde10a, Tbkbp1, Mlx, Npc1, Tbc1d20, Hdlbp,
Mad1l1, Mrpl43, Slc4a2, Dazap2, Pdia6, Slc26a2, Phf7, Fam171b, Cln5, Rcan1, Cmc1, Atp5mg, Hmgcl, Bloc1s3, Pbld2, Saxo2, Gabarapl1, Kcnn1, Mt2, Calm1, Snrpb, Dedd2, Gm20390, Ube2f, Pdk3,
Hexd, Prelid1, Smyd4, Spmip7, Npcd, Btbd7, Acin1, Slc66a3, Slc25a32, Zfp507, Csn1s2b, Ubc, Cic, Src, Sppl3, Banf1, Sucla2, Hinfp, Rpa1, Lzts2, Nsmce2, Gadd45g, Mov10l1, Gm3086, Ccdc170,
Srsf2, Rnf146, Gbx2, Csgalnact2, Rbm38, Cd72, Nlgn2, Zfp316, Tmem156, Ripor3, Rspry1, Rab24, Polr3gl, Vac14, Arsa, Ppp1r8, Nap1l1, Dnaaf19, Wee1, Scaf1, Snx3, Kat7, Cyp27a1, Zfp1, 2210016L21Rik,
Marveld3, Marf1, Slc6a6, Mideas, Ralgds, Atraid, Orc6, Sytl2, Kank2, Tdh, Cdkn2c, Ranbp17, Myo10, Patl2, Tomm20, Gcnt2, Kdm2b, Ipo7, Rab32, Igf2bp3, Rufy3, Vps16, Slc8b1, H2bc7, Ankrd48,
Dennd6a, Cops7a, Wtap, Mymx, Gfus, Rfc1, Gm5148, Nfic, Lce1l, AW146154, Arhgap12, Zfp984, Osgep, Calcrl, Nle1, Tbccd1, Hdac5, Slc15a5, Cnpy3, Pdp2, Gad1, Eif2s2, Aagab, Gigyf2, Drg2,
Cox5a, Ggact, Mtch2, Clk2, Slc25a36, Ube2l6, Sord, Slc51a, Vmn1r202, Dtwd1, Hnrnpm, Fbp2, Trip6, Wdr38, Itgb4, Mknk2, Tyw1, Naglu, Ubap2, Zfp820, Dolk, Npas2, Arhgap35, Zbtb40, Wdtc1,
Togaram1, Snx32, Niban2, Znfx1, Wsb2, Wdfy1, Dhx32, Cand1, Tnfrsf14, Cmip, Brat1, Tex30, Igf2r, Sde2, Limch1, Ap3d1, 4930524J08Rik, Nanp, Zcchc7, Elmo1, Adam10, Ilkap, Cfap251, Urb1, Nabp1,
Eftud2, Bri3, Atp6v1g1, Pla2g6, Sgsm1, Tmem237, Dock10, Sae1, Nfatc3, Sumf1, Dppa5a, Dvl2, Hoxc11, Spopfm1, Maff, Nsd1, Itgbl1, Hps1, Dnajc8, Ripor2, Ddt, Ptch1, Prss32, Tas2r40, Grpel2,
Lamtor4, Tusc1, Irak3, Mycbpap, Tceal8, Mrpl45, Itsn1, Akap11, Anapc7, Coro7, Gatb, Mas1, Anapc13, Lipe, Mafg, Fam117a, Rusc2, Lamtor5, Calr4, Tmem140, Cep104, Ccdc57, Col9a3, Sf3a3, Ist1,
Txnip, Enoph1, Rida, Slc36a1, Uap1l1, Nagk, Esco1, Cdt1, Midn, Ncf1, Rcan3, Rmc1, Trp53inp1, St13, Cerkl, 1810024B03Rik, Sat1, Zc3h11a, Nol8, Mier2, Gdf9, Rrp8, Rb1cc1, Commd7, Zc3h13,
Oser1, Vgll4, Cstb, Pdlim2, Tcn2, Fbxo10, Zfp318, Atp6v1b2, Gm20715, Npy1r, Tmem258, Ppef1, Ndst3, Slc35h1, Hectd3, S100a6, Trmt2a, D6Ertd527e, Rdh5, Gga2, Galr3, Ube2q1, Osbp2, Plk5, Cdip1,
Grn, Gm5475, Gm11983, Adh1, Syngr1, Birc6, Rbks, Khsrp, Zfp709, Thumpd2, Hsd17b12, Scpep1, Cfap57, Fbxo30, Ctsa, Mycbp2, Nktr, Rab31, Ric1, Tdg, Dgkz, Exosc5, Slc38a1, Lrrk2, Ccdc12,
Rnd2, Ctsd, Nrbf2, Bnipl, Atp5pb, Rnf185, Chtop, Esr2, Ap1s2, Tent2, St3gal5, Fen1, Smc3, Tbpl1, Fig4, Edem1, Sbno1, 4930564D02Rik, Moap1, Dclre1c, E2f8, Actr2, Ipo11, Crat, Etv1,
Wls, Defb19, Azin1, Ppcs, Fkbp6, Creld2, Mcm8, Syn3, Krtap4-25, Imp4, Id3, Phb1, M6pr, Bmpr1b, Ctdp1, Dohh, Chaf1b, Ttc21b, Mcm2, Ndufb3, Khdrbs1, Alkbh6, Nr6a1, Vps37b, Tns1,
Armcx1, Aig1, Slc25a33, Clns1a, Hoxa11, Mr1, Cited2, Arhgef2, Mapda, Bptf, Get3, Aldh2, Slc39a8, Timm8b, Cfhr1, Synpo, Fndc3a, Rad50, Ntn3, Ssr1, Zfp523, Ldhb, Eif2s1, Pcbp1, Chac1,
Gtf2e2, Aqp3, Pes1, Vps50, Isca2, Ccdc150, Ankra2, H3-3a, Cipc, Tmem132b, Ttc32, Tmem131, Gsto1, Klhdc8b, Kansl1, Akt2, Plekhm1, Uros, Ncbp2as2, Qki, Zc3h3, Gpsm2, Otud3, Txnl4a, Usp48,
Mfhas1, Rpl13a, Fads6, Paxip1, Aanat, Rmi1, Cers6, Tsc1, Rcbtb1, Sbds, Spata45, Msto1, Gskip, Ppp3r1, Cd209f, C1s1, Ica1, Mettl13, Cib1, Usp38, Atp6v1f, B3gnt2, Fblim1, Smdt1, Irf9,
Khk, Nupr1, Zfp553, Gtf2h5, Jak1, Cct8, Pkn2, Npat, Adhfe1, Gpnmb, Rps28, Pepd, Gucy1a2, Wdr12, Sgo1, Fbxo7, Slc1a1, Natd1, Rnft2, Arl8b, Zdhhc13, Pbld1, Slc20a1, Ttc16, Metap1,
Alyref, Fam107b, Tspyl1, Tmem179b, Zc2hc1c, Bola2, Aspscr1, Ddit3, Ppp1r3c, Sc5d, Scn5a, Zfp995, Sec61a2, Usp9x, Pcdhb22, Nubpl, Parp11, Lmnb1, Zzz3, Gm29427, Spring1, Tlr9, Mul1, Cc2d1b, Thoc6,
Nagpa, Creg1, Pcdha9, Rad51ap1, Sema4d, Tbc1d5, Slc10a3, Exoc1, Oas2, Crb3, Commd3, Map3k12, Slc37a3, Cd68, Entpd1, Ilrun, Dpy19l1, Nabp2, Zfp933, 7530416G11Rik, Sphk2, Marchf8, Ddx55, Qrich1, Lta4h,
Vps26a, Slc25a26, Tlcd2, Rbfox3, Pla2g12b, Snx13, Fkbp5, Vps4b, Nek11, Atp1b1, Nup54, Ifi30, Trappc5, Srpk2, Dnajc11, Smad7, Fsbp, Rex1bd, Rab15, Ctsc, Cyb5r2, Tuba1b, Camta1, Mamstr, Megf9,
Spryd4, Socs2, BC025920, Ms4a10, Helq, Snai2, Matr3, Utp20, Odad3, Snx8, Hmgn2, Oplah, Tbc1d17, Sdhd, Arfgap3, Gdi2, Ak9, Msantd2, D1Pas1, Pgap2, Fnip2, Tef, Vmn1r6, Rrs1, Ywhae,
Ubald1, Brpf1, Fam90a1b, Shmt1, Gid4, Tex50, Ing4, Mtg1, Gabarap, Zfp207, Prrc2c, Kdm4b, Hoxb5, Atxn2l, Preb, Rnf130, Atpaf2, Get4, Tmem273, Tnfrsf9, Tcte2, Tdp2, Mccc2, Slc25a40, Ptges,
Ccdc91, Apex1, Plcg2, Taf4b, Pyroxd1, Snai1, Mtrr, Surf1, Psen1, Slc25a39, Nop16, Ddx39a, Fis1, Apc, Sir2l1, Clec16a, Snrnp200, Spata31d1b, Snx5, Myl12a, Nubp1, Bms1, Dnai2, Adamtsl5, Manba,
Phf3, Ptges2, Gabarapl2, Dtymk, Ubn1, Pip4k2c, Ccdc146, Cpeb2, Asb2, Gtf2i, App, Ptp4a3, Atp13a3, Arfgef2, Prelid3a, Nopchap1, Kbtbd2, Pknox1, Tdrd9, Dgat2, Comtd1, Ttc39a, Psme3, Dst, Tdrp,
Znrf1, Pecr, Fh1, Cdkn1b, Anp32e, Tzmp1, Ehmt2, Zfp609, Hlx, Maskbp3, Depdc1b, Rexo1, Siglech, Atp5f1a, Fancb, 2610042L04Rik, Clta, Vapa, Slc16a13, Pbxip1, Usp31, Ak4, Nnt, Ormdl3, Phlda2,
Stx7, Nckap5l, Zswim9, Lrrk1, Micu1, Diaph2, Col11a2, Lonp1, Tceal1, Rpl23, Tmem256, Cd164, Rlf, Slc35a5, Ankrd12, Tmbim4, Hivep3, Fut4, Commd9, Prpf39, Or8b3, Fkbp15, Akr7a5, Bcl2a1a, Senp5,
Asb16, Cfap298, Kazald1, Dusp1, Lrpprc, Samhd1, Gne, Cpsf3, Galns, Rnh1, Bnip1, Ptp4a1, Ddx3x, Dhrs9, Scyl3, Med24, Ddhd1, Rragc, Ripk3, Frmd4a, Rgl2, Sec23ip, Ep300, Myo15b, Otos,
Kdm5a, Ranbp1, Zfp943, Slc31a2, Xrcc5, Atp6v0d1, Dnah14, Sugp2, Cep170b, Stk40, Idua, Nfasc, Hscb, Rnf41, Pikfyve, Cgn, Cyth3, Col15a1, Dynlt5, Mms19, Spaca4, Sh3glb1, Galk2, Gpx1, Abcc10,
Rps2, C130050O18Rik, Gng3, Cenpa, Stra6l, Parvg, Hexa, Ftl1, Eif5b, U2surp, Rtbdn, Slc2a3, Neu1, Rnf4, Nol11, Dact3, Tcof1, Rab17, Gla, Prpf40b, Leprotl1, Irs2, Taf1c, Spg11, Slc12a7,
Lin28b, Atxn2, Acap3, Vma22, Rasgrf2, Faf1, Tsc22d2, Fanca, Hnf1b, Rnf227, Myo7a, Napepld, Slc17a5, Tle3, Erbin, C2, Tbx3, Septin14, Tyms, Nfkbil1, Ltbr, Srebf1, Pdgfa, Auts2, Tmem108,
Cep63, Tnrc6c, Stk16, Mgme1, Cul3, Rae1, Slc33a1, Topors, Ninj2, Sptbn2, Mindy2, Ddias, Nckipsd, Atic, Ubash3b, Tpr, Tie1, Neurod1, Rabgap1l, Chsy1, Dennd4b, Il10rb, Tbc1d9, Leng8, Gm43552,
Rcc1, Rhebl1, Stag3, Ogt, Tmem268, Or6c33, Slc18a1, Zfp608, Peg3, Atg5, Zcchc10, Nrp2, Atosa, Efcab9, Or5b121, Gapdh, Commd4, Psma4, Glb1l, Kdm4c, Trim55, Nudt9, Ubxn4, Frmd4b, Tmem266,
Mbnl3, Nudcd3, Lrrc71, Rfesd, Tbc1d13, Ubxn6, Zbtb7a, Ap2a1, Orc4, Atp5pf, Rin3, Atp6v0e, Ogdh, Dhps, Vma21, Pemt, Spindoc, Atp7a, Ccnt1, Lima1, Pxylp1, Cul9, Stard13, Rnf213, Clstn3,
Ogfod2, Atp6v1h, Susd1, Tmem222, Ptgs2, Micos13, Zfp386, Pde4a, Hook1, Asap1, Trim25, Stx8, Srek1ip1, Mcm3, Slc6a8, Pard6a, Mrpl27, Adnp, Kmt5b, Tmem169, Plin2, C1qtnf2, Appl2, Chchd1, Naa80,
Sema4b, Pigr, Gsk3b, Rpl19, Adgrv1, Retreg2, Synj1, Lyz1, Usp32, Selplg, Scamp3, Scfd2, Nme6, Iqgap2, Fam50a, Adcy7, Tanc2, Mrpl1, Tob2, Fbxo6, Wwp2, Ninl, Odf2, Trmt112, Rgl1,
Atp6v1e1, B2m, Fam227b, Klhl38, Ccdc59, Spred3, Sox8, Lst1, Cep128, Atp1a4, Rap1a, Galnt11, Wsb1, Rpusd4, Dennd1b, Eif4a1, Swap70, Rab3il1, Ighv3-4, Sel1l3, Brox, Ncoa4, Gnpda1, Pet117, Lin54,
Uchl5, Dnajb9, Tpp2, Xrcc4, Naa15, Mxd3, Map4k3, Tmem126b, Myo1c, Zfp946, Ddx39b, Pds5a, Zfp286, Elk1, Atm, Phyhd1, Taf8, Dna2, Trim7, Rell1, Rhbdd3, Yy1, Mapre2, Ccni, Gtf2f1,
Selenow, Lamtor1, Abhd10, Hps6, Cnot4, Asic3, Gpr55, Ccng2, Drc3, Mtmr10, Cers2, Wdr62, Echs1, Kcp, Atp6v1g2, Trhde, Nme1, Xrra1, Hnrnpk, Tfap4, Gpr176, Klhl28, Lat2, Smyd3, Map4,
Gpr19, Ece1, Klf9, Wdr19, Mcc, Abhd17b, Il3ra, Cacna1s, Fam167b, Pxn, Rbpj, Hps5, Gm20449, Zdhhc19, Mtus2, Pdcd6ip, Mis12, Rnf40, C1qc, Eml4, Ferry3, Atf7ip, Rragb, Pnlip, Vps11,
Mff, Cln3, Alkbh7, Thoc1, Sumo3, Cldn3, Prcp, Glb1, Cabp1, Tspan13, Dazap1, Cry1, Trappc8, Atad2, Avl9, Tbl2, Cfap97d1, Arhgap1, Snx18, Ptprs, Nrdc, Fastkd2, Ubr5, Slc35e2, Aimp1,
Rufy1, Htr4, Ppat, Arrdc1, Arl5b, Nbeal1, Adh5, Ercc6l, Mrpl2, Elmo2, Rpl30, Fnip1, Exo5, Eif3a, Rplp2, Carf, Rad9a, Eif1, Trmt10a, Tmco2, Kctd9, Adnp2, Mtrex, Zfp788, Ndufa7,
Lmbrd1, 9330161L09Rik, Naalad2, Supt3, Fshr, Dhx35, Mapk3, Zfp747, Parp3, Insig1, Zxdc, Serinc3, Cltc, Bsg, Yars1, Gm42791, Agtrap, Ccl3, Eef2, Nr1d1, Tmf1, Pdx1, Aqp7, Abca8b, Rbm48,
Mybbp1a, Sgms1, Zfp68, Slc68a1, Gabpa, Crebrf, Cdk5, Smim14, Il1r2, Arhgap26, P4ha2, Col18a1, Clca4b, Stt3a, Ppargc1a, Ubap2l, Akap7, Ntpcr, Pdcd2, Kdm3b, Bnc2, Cbx6, Abhd12, Ctbp2, S1pr2,
Sap30, Eif4a2, Klf10, Flcn, Neurl1a, Hnrnpl, Lrfn2, Spmap2l, B4galt5
